Gene set: Human adenovirus E4 protein IVa2
Species: Homo sapiens
Database: Enrichr library Virus-Host PPI P-HIPSTer 2020
Set type: human proteins that interact, or are predicted to interact, with a virus or viral protein
Resource: http://phipster.org/

Genes (65):
- VARS1 (valyl-tRNA synthetase 1)
- CTNNB1 (catenin beta 1)
- ABCC6 (ATP binding cassette subfamily C member 6)
- ABCA10 (ATP binding cassette subfamily A member 10)
- ABCA9 (ATP binding cassette subfamily A member 9)
- RPS27A (ribosomal protein S27a)
- YWHAQ (tyrosine 3-monooxygenase/tryptophan 5-monooxygenase activation protein theta)
- YWHAE (tyrosine 3-monooxygenase/tryptophan 5-monooxygenase activation protein epsilon)
- ABCA3 (ATP binding cassette subfamily A member 3)
- NEDD8 (NEDD8 ubiquitin like modifier)
- HSPA5 (heat shock protein family A (Hsp70) member 5)
- TUBA1A (tubulin alpha 1a)
- APP (amyloid beta precursor protein)
- ABCB11 (ATP binding cassette subfamily B member 11)
- YWHAB (tyrosine 3-monooxygenase/tryptophan 5-monooxygenase activation protein beta)
- TAP2 (transporter 2, ATP binding cassette subfamily B member)
- ABCC9 (ATP binding cassette subfamily C member 9)
- YWHAH (tyrosine 3-monooxygenase/tryptophan 5-monooxygenase activation protein eta)
- ABCC10 (ATP binding cassette subfamily C member 10)
- SQSTM1 (sequestosome 1)
- UBD (ubiquitin like modifier D)
- CFTR (CF transmembrane conductance regulator)
- VCP (valosin containing protein)
- BRCA1 (BRCA1 DNA repair associated)
- ABCG8 (ATP binding cassette subfamily G member 8)
- PLS3 (plastin 3)
- TERF2 (telomeric repeat binding factor 2)
- HSPA4 (heat shock protein family A (Hsp70) member 4)
- ABCA5 (ATP binding cassette subfamily A member 5)
- ESR1 (estrogen receptor 1)
- TARS1 (threonyl-tRNA synthetase 1)
- ABCA8 (ATP binding cassette subfamily A member 8)
- ABCA2 (ATP binding cassette subfamily A member 2)
- ABCA6 (ATP binding cassette subfamily A member 6)
- SUMO2 (small ubiquitin like modifier 2)
- YWHAZ (tyrosine 3-monooxygenase/tryptophan 5-monooxygenase activation protein zeta)
- RAD23B (RAD23 nucleotide excision repair protein B)
- UBB (ubiquitin B)
- TK1 (thymidine kinase 1)
- ISG15 (ISG15 ubiquitin like modifier)
- TAP1 (transporter 1, ATP binding cassette subfamily B member)
- ABCC3 (ATP binding cassette subfamily C member 3)
- ABCC1 (ATP binding cassette subfamily C member 1 (ABCC1 blood group))
- STAT1 (signal transducer and activator of transcription 1)
- SFN (stratifin)
- UBC (ubiquitin C)
- FN1 (fibronectin 1)
- MSN (moesin)
- ABCA7 (ATP binding cassette subfamily A member 7)
- ABCD4 (ATP binding cassette subfamily D member 4)
- ABCB10 (ATP binding cassette subfamily B member 10)
- SRC (SRC proto-oncogene, non-receptor tyrosine kinase)
- CBL (Cbl proto-oncogene)
- ABCB4 (ATP binding cassette subfamily B member 4)
- GRB2 (growth factor receptor bound protein 2)
- ABCG4 (ATP binding cassette subfamily G member 4)
- ABCE1 (ATP binding cassette subfamily E member 1)
- SUMO1 (small ubiquitin like modifier 1)
- STAT3 (signal transducer and activator of transcription 3)
- ABCA1 (ATP binding cassette subfamily A member 1)
- ATM (ATM serine/threonine kinase)
- ABCG5 (ATP binding cassette subfamily G member 5)
- EZR (ezrin)
- YWHAG (tyrosine 3-monooxygenase/tryptophan 5-monooxygenase activation protein gamma)
- ABCA12 (ATP binding cassette subfamily A member 12)
